# myopathy, myofibrillar, 12, infantile-onset, with cardiomyopathy

Organism: Homo sapiens
Source: GenCC gene-disease validity submissions

Genes (1):
- MYL2 (myosin light chain 2): moderate (autosomal recessive, Ambry Genetics)

Identifier: MONDO:0859168
